Organism: Homo sapiens
Source: Enrichr library BioPlex 2017
Set type: proteins that physically interact with the named protein or belong to its complex
Resource: http://bioplex.hms.harvard.edu/

Genes (10):
PPP1CC, RBM23, CLK3, STX11, KCNJ6, IL1R2, PPP1CA, ZNF550, CNPY3, MAPK14

Gene list: LRRC1
